Disease: IMMUNOGLOBULIN KAPPA LIGHT CHAIN DEFICIENCY
Species: Homo sapiens
Database: Rat Genome Database disease ontology annotations
Identifier: DOID:9007079
Synonyms: IGKCD; KAPPA CHAIN DEFICIENCY
Parent terms: is a primary immunodeficiency disease
Evidence codes: IAGP association of genotype and phenotype

Genes annotated directly (1):
- IGKC (immunoglobulin kappa constant): IAGP from OMIM
